Relations of Homo sapiens NPM3 in curated interaction databases, through Pathway Commons

NPM3 interacts with AATF (BioGRID) [PMID 33961781]; ABT1 (BioGRID) [PMID 33961781]; ACE2 (BioGRID) [PMID 36057605]; ADARB1 (BioGRID) [PMID 32433965]; AP1G1 (BioGRID) [PMID 22863883]; ARGLU1 (BioGRID) [PMID 26344197]; ASCC3 (BioGRID) [PMID 35271311]; ATG16L1 (BioGRID) [PMID 30196744]; ATP5F1B (BioGRID) [PMID 26344197]; BAP1 (BioGRID) [PMID 35446349]; BARD1 (BioGRID) [PMID 22990118]; BIRC3 (BioGRID) [PMID 30948266]; BMS1 (BioGRID) [PMID 33961781]; BOP1 (BioGRID) [PMID 33961781, 35271311]; BRIX1 (IntAct/BioGRID) [PMID 24981860, 33961781]; C18orf21 (BioGRID) [PMID 33961781]; C7orf50 (BioGRID) [PMID 33961781]; CCDC137 (BioGRID) [PMID 33961781]; CCDC59 (BioGRID) [PMID 35271311]; CDK9 (BioGRID) [PMID 26209609]; CEBPZ (BioGRID) [PMID 33961781]; CENPV (BioGRID) [PMID 33961781]; CEP126 (IntAct/BioGRID/HPRD) [PMID 16169070]; CFTR (IntAct) [PMID 36012204]; CIC (BioGRID) [PMID 29844126].
NPM3 interacts with CRK (IntAct/BioGRID) [PMID 35044719]; CTCF (BioGRID) [PMID 35271311]; DDRGK1 (BioGRID) [PMID 32807901]; DDX10 (BioGRID) [PMID 33961781]; DDX18 (BioGRID) [PMID 33961781]; DDX21 (BioGRID) [PMID 33961781]; DDX24 (BioGRID) [PMID 33961781]; DDX27 (BioGRID) [PMID 33961781]; DDX31 (BioGRID) [PMID 33961781]; DDX50 (BioGRID) [PMID 33961781]; DDX51 (BioGRID) [PMID 33961781]; DDX54 (BioGRID) [PMID 33961781]; DDX56 (BioGRID) [PMID 33961781]; DNM1 (BioGRID) [PMID 22863883]; DOT1L (BioGRID) [PMID 35850772]; EBNA1BP2 (BioGRID) [PMID 33961781, 35271311]; EED (BioGRID) [PMID 24457600]; EEF1G (BioGRID) [PMID 26344197]; EPB41L4B (BioGRID) [PMID 33961781]; EPB41L5 (BioGRID) [PMID 33961781, 35271311]; ESR1 (IntAct/BioGRID) [PMID 31527615]; EWSR1 (BioGRID) [PMID 24999758]; EZH2 (BioGRID) [PMID 27634302]; FAM111A (BioGRID) [PMID 33961781]; FAM120A (BioGRID) [PMID 35831314].
NPM3 interacts with FAS (BioGRID) [PMID 34917906]; FTSJ3 (BioGRID) [PMID 33961781]; FZR1 (BioGRID) [PMID 33306668]; GBF1 (BioGRID) [PMID 31519766]; GLE1 (BioGRID) [PMID 33961781]; GLYR1 (BioGRID) [PMID 33961781]; GNL2 (BioGRID) [PMID 33961781]; GTPBP4 (BioGRID) [PMID 33961781]; H1-6 (BioGRID) [PMID 33961781]; H2AC11 (BioGRID) [PMID 33961781]; H2AC13 (BioGRID) [PMID 33961781]; H2AC15 (BioGRID) [PMID 33961781]; H2AC16 (BioGRID) [PMID 33961781]; H2AC17 (BioGRID) [PMID 33961781]; H2AC21 (BioGRID) [PMID 33961781]; H2AX (BioGRID) [PMID 33961781]; H2BC10 (IntAct/BioGRID) [PMID 25281560]; H2BC4 (IntAct/BioGRID) [PMID 25281560]; H2BC6 (IntAct/BioGRID) [PMID 25281560]; H2BC7 (IntAct/BioGRID) [PMID 25281560]; H2BC8 (IntAct/BioGRID) [PMID 25281560]; H3C13 (BioGRID) [PMID 29104064]; H3C14 (BioGRID) [PMID 29104064]; H3C15 (BioGRID) [PMID 29104064]; H4C1 (BioGRID) [PMID 30804502].
NPM3 interacts with H4C11 (BioGRID) [PMID 30804502]; H4C12 (BioGRID) [PMID 30804502]; H4C13 (BioGRID) [PMID 30804502]; H4C14 (BioGRID) [PMID 30804502]; H4C15 (BioGRID) [PMID 30804502]; H4C16 (BioGRID) [PMID 30804502]; H4C2 (BioGRID) [PMID 30804502]; H4C3 (BioGRID) [PMID 30804502]; H4C4 (BioGRID) [PMID 30804502]; H4C5 (BioGRID) [PMID 30804502]; H4C6 (BioGRID) [PMID 30804502]; H4C8 (BioGRID) [PMID 30804502]; H4C9 (BioGRID) [PMID 30804502]; HEXIM1 (BioGRID) [PMID 29845934]; HIF1A (HPRD) [PMID 16424018]; HJURP (BioGRID) [PMID 33961781]; HNRNPM (BioGRID) [PMID 33961781]; HNRNPU (IntAct/BioGRID) [PMID 26496610]; HP1BP3 (BioGRID) [PMID 33961781]; HSP90AB1 (BioGRID) [PMID 26344197]; IMP3 (BioGRID) [PMID 33961781]; IRF2BPL (BioGRID) [PMID 22863883]; JUN (IntAct) [PMID 25609649]; KCNK3 (IntAct) [PMID 36012204]; KPNA3 (IntAct/BioGRID) [PMID 24981860].
NPM3 interacts with KRI1 (BioGRID) [PMID 33961781]; KTN1 (BioGRID) [PMID 35271311]; LARP7 (BioGRID) [PMID 29845934]; LAS1L (IntAct/BioGRID) [PMID 24981860, 33961781, 35271311]; MAB21L2 (IntAct/BioGRID) [PMID 30833792]; MAGED2 (BioGRID) [PMID 33961781, 35271311]; MAK16 (BioGRID) [PMID 33961781]; MAP2K1 (IntAct/BioGRID) [PMID 31980649]; MAP2K3 (IntAct/BioGRID) [PMID 31980649]; MCM2 (BioGRID) [PMID 25963833]; MEN1 (BioGRID) [PMID 35850772]; MEPCE (BioGRID) [PMID 29845934]; MKI67 (BioGRID) [PMID 33961781, 35271311]; MPHOSPH10 (BioGRID) [PMID 33961781]; MRPL20 (IntAct/BioGRID) [PMID 24981860]; MRPL24 (BioGRID) [PMID 35271311]; MRPL41 (BioGRID) [PMID 35271311]; MRPL47 (BioGRID) [PMID 35271311]; MRPS17 (BioGRID) [PMID 35271311]; MRPS18B (BioGRID) [PMID 35271311]; MRPS23 (BioGRID) [PMID 35271311]; MRPS27 (BioGRID) [PMID 35271311]; MYBBP1A (BioGRID) [PMID 33961781]; MYC (BioGRID) [PMID 29467282, 36424410]; NAT10 (BioGRID) [PMID 33961781].
NPM3 interacts with NCL (BioGRID) [PMID 22362753, 22863883, 26344197, 33961781]; NEPRO (IntAct/BioGRID) [PMID 24981860, 33961781, 35271311]; NHLH1 (IntAct/BioGRID) [PMID 35140242]; NHSL3 (BioGRID) [PMID 33961781]; NIFK (BioGRID) [PMID 33961781, 35271311]; NIP7 (BioGRID) [PMID 33961781]; NKRF (BioGRID) [PMID 33961781]; NLE1 (BioGRID) [PMID 33961781]; NMNAT1 (BioGRID) [PMID 33961781]; NOC2L (BioGRID) [PMID 33961781]; NOC3L (BioGRID) [PMID 33961781]; NOL10 (BioGRID) [PMID 33961781]; NOL12 (BioGRID) [PMID 33961781]; NOL7 (IntAct/BioGRID) [PMID 24981860]; NOL9 (IntAct/BioGRID) [PMID 24981860, 33961781]; NOP10 (BioGRID) [PMID 33961781]; NOP16 (BioGRID) [PMID 33961781]; NOP2 (BioGRID) [PMID 33961781]; NOP53 (BioGRID) [PMID 33961781]; NPM1 (IntAct/BioGRID) [PMID 22362753, 22939629, 23402259, 24981860, 26186194, 26344197 and 4 more]; NPM2 (IntAct/BioGRID) [PMID 25416956, 28514442, 31515488, 33961781]; NR2C2 (BioGRID) [PMID 30463901]; NSA2 (BioGRID) [PMID 33961781]; NSD2 (BioGRID) [PMID 33961781]; NSUN4 (BioGRID) [PMID 33961781].
NPM3 interacts with NTN1 (BioGRID) [PMID 33961781]; NVL (BioGRID) [PMID 33961781]; PAK1IP1 (BioGRID) [PMID 33961781]; PDCD4 (BioGRID) [PMID 35271311]; PELP1 (IntAct/BioGRID) [PMID 24981860, 33961781]; PES1 (BioGRID) [PMID 35271311]; PIH1D1 (BioGRID) [PMID 28515276]; PLEKHA4 (BioGRID) [PMID 31091453]; PNO1 (IntAct/BioGRID) [PMID 24981860]; POP1 (BioGRID) [PMID 33961781, 35271311]; POP4 (BioGRID) [PMID 33961781]; POP5 (BioGRID) [PMID 33961781]; PPAN (BioGRID) [PMID 33961781]; PRDM15 (BioGRID) [PMID 33961781]; PRKCZ (IntAct/BioGRID) [PMID 29491746, 31980649]; PRKRA (BioGRID) [PMID 33961781]; PRPF40A (BioGRID) [PMID 26344197]; PTEN (BioGRID) [PMID 31685992]; PUM3 (BioGRID) [PMID 33961781]; RAB10 (HPRD) [PMID 16169070]; RAF1 (IntAct/BioGRID) [PMID 36244648, 37045861]; RARA (BioGRID) [PMID 22362753, 22939629, 23402259, 24981860, 26186194, 26344197 and 4 more]; RBM28 (BioGRID) [PMID 33961781]; RBM34 (BioGRID) [PMID 33961781]; RECQL4 (BioGRID) [PMID 29229926, 34921745].
NPM3 interacts with REXO4 (BioGRID) [PMID 33961781]; RHOU (BioGRID) [PMID 26598620]; RIOX1 (BioGRID) [PMID 33961781]; RIOX2 (BioGRID) [PMID 33961781]; RNF113A (BioGRID) [PMID 35819319]; RPF1 (BioGRID) [PMID 33961781]; RPF2 (BioGRID) [PMID 33961781]; RPL10 (IntAct/BioGRID) [PMID 26496610]; RPL10A (BioGRID) [PMID 33961781]; RPL11 (BioGRID) [PMID 33961781]; RPL12 (BioGRID) [PMID 33961781]; RPL13 (BioGRID) [PMID 33961781]; RPL13A (BioGRID) [PMID 33961781, 35271311]; RPL14 (BioGRID) [PMID 35271311]; RPL15 (IntAct/BioGRID) [PMID 24981860, 33961781, 35271311]; RPL17 (BioGRID) [PMID 33961781, 35271311]; RPL18 (BioGRID) [PMID 33961781]; RPL19 (BioGRID) [PMID 33961781]; RPL23A (IntAct/BioGRID) [PMID 24981860, 33961781]; RPL23AP32 (BioGRID) [PMID 33961781]; RPL26L1 (BioGRID) [PMID 33961781]; RPL27 (BioGRID) [PMID 33961781]; RPL28 (BioGRID) [PMID 35271311]; RPL3 (BioGRID) [PMID 33961781]; RPL31 (BioGRID) [PMID 34079125].
NPM3 interacts with RPL32 (BioGRID) [PMID 33961781]; RPL34 (BioGRID) [PMID 35271311]; RPL36AL (BioGRID) [PMID 33961781]; RPL37A (BioGRID) [PMID 33961781]; RPL4 (BioGRID) [PMID 33961781]; RPL5 (BioGRID) [PMID 33961781]; RPL6 (IntAct/BioGRID) [PMID 24981860, 33961781, 35271311]; RPL7L1 (BioGRID) [PMID 33961781, 35271311]; RPL8 (BioGRID) [PMID 33961781]; RPL9 (BioGRID) [PMID 33961781]; RPL9P7 (BioGRID) [PMID 33961781]; RPL9P8 (BioGRID) [PMID 33961781]; RPLP0 (BioGRID) [PMID 33961781]; RPLP2 (BioGRID) [PMID 33961781]; RPP14 (BioGRID) [PMID 33961781]; RPP25 (BioGRID) [PMID 33961781]; RPP25L (BioGRID) [PMID 33961781]; RPP30 (BioGRID) [PMID 33961781]; RPP38 (BioGRID) [PMID 33961781]; RPP40 (BioGRID) [PMID 33961781]; RPS15 (IntAct/BioGRID) [PMID 24981860]; RPS20 (BioGRID) [PMID 35271311]; RPS3A (BioGRID) [PMID 33961781, 35271311]; RPS6 (IntAct/BioGRID) [PMID 29568061, 34079125]; RPS8 (BioGRID) [PMID 33961781, 35271311].
NPM3 interacts with RPS9 (BioGRID) [PMID 33961781]; RRP15 (BioGRID) [PMID 33961781]; RRP1B (IntAct/BioGRID) [PMID 20926688, 33961781]; RRP8 (BioGRID) [PMID 33961781]; RRS1 (BioGRID) [PMID 33961781]; RSL1D1 (BioGRID) [PMID 33961781]; RSL24D1 (BioGRID) [PMID 33961781]; SCML1 (IntAct/BioGRID) [PMID 24981860]; SDAD1 (BioGRID) [PMID 33961781]; SENP3 (IntAct/BioGRID) [PMID 24981860, 33961781]; SENP5 (BioGRID) [PMID 33961781, 35271311]; SEPTIN11 (HPRD) [PMID 15485874]; SEPTIN2 (HPRD) [PMID 12388755, 15485874]; SEPTIN6 (HPRD) [PMID 12388755]; SEPTIN7 (HPRD) [PMID 12388755, 15485874]; SEPTIN8 (HPRD) [PMID 15485874]; SLC16A11 (IntAct) [PMID 28666119]; SP110 (BioGRID) [PMID 31753913]; SRP72 (BioGRID) [PMID 33961781, 35271311]; SRSF5 (BioGRID) [PMID 33961781]; SSR4 (BioGRID) [PMID 35271311]; STAU1 (BioGRID) [PMID 33961781]; SURF6 (BioGRID) [PMID 33961781]; TAF1A (BioGRID) [PMID 33961781]; TAF1B (BioGRID) [PMID 33961781].
NPM3 interacts with TAF1C (BioGRID) [PMID 33961781]; TAF1D (BioGRID) [PMID 33961781]; TCF7L2 (IntAct/BioGRID) [PMID 30833792]; TENT4B (BioGRID) [PMID 33961781]; TEX10 (IntAct/BioGRID) [PMID 24981860, 33961781]; THAP12 (BioGRID) [PMID 33961781]; TPD52L1 (BioGRID) [PMID 26344197]; TRIM25 (BioGRID) [PMID 29117863]; TRIM28 (BioGRID) [PMID 29955894]; TRIM67 (BioGRID) [PMID 36215168]; TTF1 (BioGRID) [PMID 33961781]; UBE2A (BioGRID) [PMID 28031328]; UFL1 (BioGRID) [PMID 32807901]; UPRT (IntAct/BioGRID) [PMID 32296183]; URB1 (BioGRID) [PMID 33961781]; USP36 (BioGRID) [PMID 33961781]; WDR12 (BioGRID) [PMID 33961781, 35271311]; WDR18 (IntAct/BioGRID) [PMID 24981860, 33961781]; WDR36 (BioGRID) [PMID 33961781]; WDR43 (BioGRID) [PMID 33961781]; WDR55 (IntAct/BioGRID) [PMID 24981860]; WDR74 (BioGRID) [PMID 33961781]; WT1 (IntAct/BioGRID) [PMID 21900206]; XRN1 (BioGRID) [PMID 33961781]; YBX3 (BioGRID) [PMID 33961781].
NPM3 interacts with YWHAE (BioGRID) [PMID 26344197]; ZBTB24 (BioGRID) [PMID 33961781]; ZC3H10 (BioGRID) [PMID 33961781]; ZC3H18 (BioGRID) [PMID 29298432]; ZC3HAV1 (BioGRID) [PMID 33961781]; ZFP62 (BioGRID) [PMID 33961781]; ZNF16 (BioGRID) [PMID 33961781]; ZNF184 (BioGRID) [PMID 33961781]; ZNF22 (BioGRID) [PMID 33961781]; ZNF512 (BioGRID) [PMID 33961781]; ZNF574 (BioGRID) [PMID 33961781]; ZNF624 (BioGRID) [PMID 33961781]; ZNF668 (BioGRID) [PMID 33961781]; ZNF70 (BioGRID) [PMID 33961781]; ZNF768 (BioGRID) [PMID 33961781]; ZRANB1 (BioGRID) [PMID 35944360].